catabolic process
Candida albicans SC5314, Gene Ontology annotations

A cellular process consisting of the biochemical pathways by which a living organism breaks down substances. This includes the breakdown of carbon compounds with the liberation of energy for use by the cell or organism.

Identifier: GO:0009056
Synonyms: breakdown of chemical; breakdown of molecule; breakdown of substance; catabolism; cellular breakdown; cellular catabolism
Parent terms: is a metabolic process
Child terms with annotated genes: allantoin catabolic process (4); polyphosphate catabolic process (3); autophagy (51); macromolecule catabolic process (277); amino acid catabolic process (39); nucleoside triphosphate catabolic process (1); amine catabolic process (2); lipid catabolic process (58); carbohydrate catabolic process (57); phenol-containing compound catabolic process (1); tetrapyrrole catabolic process (1); nucleobase-containing compound catabolic process (111); xenobiotic catabolic process (3); modified amino acid catabolic process (6); indole-containing compound catabolic process (2); hydrogen peroxide catabolic process (10); beta-ketoadipate pathway (1); peptide catabolic process (3); sulfur compound catabolic process (12); small molecule catabolic process (114); nucleobase catabolic process (6); aldehyde catabolic process (2); nitric oxide catabolic process (5); phenylpropanoid catabolic process (1); organophosphate catabolic process (42); purine-containing compound catabolic process (29); pyridine-containing compound catabolic process (19); pyrimidine-containing compound catabolic process (4); olefinic compound catabolic process (1); carbohydrate derivative catabolic process (36)
Aspect: biological process
Further genes annotated only to more specific terms: 533
Evidence codes: IBA biological aspect of ancestor

Genes annotated directly (3):
- CAALFM_C702920WA (uncharacterized protein): involved in, IBA
- CAALFM_C701670WA (uncharacterized protein): involved in, IBA
- CAALFM_C602660CA (putative amidase): involved in, IBA
